Organism: Mus musculus (genes given as human orthologs)
Source: Harmonizome dataset Allen Brain Atlas Adult Mouse Brain Tissue Gene Expression Profiles
Set type: tissue
Association: gene-tissue associations by differential expression of gene across tissues
Measurement: gene expression by in situ hybridization

High expression (1644):
UNC119B, RUNDC3B, ECE1, RNF43, SFTPA1, NBR1, RPP25L, XKR7, KCNA10, TMEM177, ZIC2, SH2D3C, FOXA2, SMARCD2, PLA2G2E, STAP2, ARL11, PAGR1, SH2D1B, CNIH4, PTPRB, KHNYN, MAMDC2, ACBD7, AMBRA1,
SYT12, NFIA, SEC14L2, GDNF, RASAL3, APEX2, H1-0, E2F7, CRTC1, CA4, FOXH1, PATL1, SSH2, ALOX5AP, SPATA31G1, MYL1, MYOD1, ZBTB46, PROKR1, WSCD2, CWF19L2, HHEX, TMEM91, FUNDC2, GNA13,
MPZL1, PLA2G2F, INSM1, NOBOX, SHANK3, CAPN15, DCTN1, ADAMTS12, RAI2, MST1R, PELP1, POU5F1, TBX10, TPST2, WNT3, FZD7, PCDHGB4, CLEC16A, TRIOBP, RHBDL3, RAD1, KLF3, RGL3, DGCR2, TLX3,
CNOT4, CDH15, SEBOX, NCKAP5, CCNI, TMEM266, RETREG3, GPR137C, CDK5R2, ITCH, DUSP9, NLRP10, HPS4, MESP2, TMC5, PSORS1C2, CPM, PRR29, KLF4, THOC2, CRTAM, SPHK2, PIM1, LURAP1, PYCR1,
KIF13B, TYRP1, PLA2G5, BUD13, PAX2, TMC8, BOC, ISX, IRF2BP1, PWWP2A, MORC2, PPP1R18, TUSC2, LRRC18, SPC24, TOR3A, TGIF2, USP24, FCGR1A, RUBCN, ZNF641, FERRY3, RPRD2, WWC2, SCN2B,
POLR3GL, SRI, EEF1AKMT1, SMOX, NHERF1, LIMD2, HELZ, ST3GAL2, TCOF1, IL2RB, DAP, CIRSR, ZKSCAN8, AMELY, SELENON, VAMP3, TMEM132A, SAXO5, KAT6A, PLXDC1, MID1IP1, BRD10, PCDHGC3, RGMA, DENND4C,
GLIPR1L2, ZNF717, FABP2, ELAVL3, NUMB, NFIX, COMMD7, ATN1, MYADM, LRCH1, SNAI1, CD37, DEPDC5, PPDPF, WASF3, ABCB4, NUP62, HOXD1, GAL3ST3, SNAI2, SYBU, PEPD, ACKR1, WDR82, RPGRIP1,
CEP72, ACSBG1, PPP1R15B, NAALADL1, ASPH, NT5M, PSEN2, ARHGAP33, MYBPC3, TMEM154, CARD6, A4GNT, CCND1, HOXB9, LGR4, SLC35C1, INPP5B, SAMD8, TNFRSF13B, SLC25A16, GDPD1, MARCHF4, SLC22A25, RBFA, BIRC2,
DUS3L, ETV1, PIEZO1, GIPR, RPS6KA1, GALNT13, CBLB, GFY, DIDO1, CD300A, RSPH6A, MTUS1, BBS10, CHD8, ELOVL4, GPRC5C, YKT6, CELF4, ITFG2, FKBP5, NFATC4, ZNF710, MYADML2, TIGD5, IGLON5,
NKAIN1, VASN, TATDN2, SOS1, ANKRD52, ZNF608, PEX10, IGF2BP2, SPATA3, SHPRH, BDKRB1, BHLHA9, COA5, ST8SIA2, MYOG, GALR3, SLC7A8, PPP1R10, LSMEM1, AMER3, SDF2L1, LRRC32, PRX, GSAP, TNC,
PBX2, H4C16, PPFIA1, GLI2, CELSR1, LNX2, CDK16, SRGAP2, KCNK10, LALBA, PDX1, SIK2, GIT2, TRMO, ERC1, ETV4, XYLB, CYBB, MAN2A2, CCDC92, FBXL18, ZNF488, MPP7, RMND5A, TFAP2B,
METAP2, GOPC, KCNC1, FOXD3, TBX4, ZNF282, VPS33A, KY, RIMS2, LIN7A, CDCA5, TMEM174, FSHR, STX1B, GABRA6, NFIC, PLCB3, MTCH2, RHPN2, HEPACAM, MMP25, PHACTR3, ODF2, CHERP, ARAP3,
TBL1X, PTPN21, PCED1A, SLC9A5, RNF181, SPTB, CRTC2, PPM1B, TMEM230, ADCK2, RAPGEF4, ALG3, EMC10, CBLN3, CCNK, IFFO1, PALM, RBM20, GIMAP4, POLR1B, KCTD12, POGK, FOXO3, ZNF322, CACTIN,
UNK, DGKD, ZNF560, SIKE1, PCGF2, ANXA6, MICALL1, SLC66A2, PCDHGA5, TMEM108, POLE4, DVL2, NDUFB7, PIP5K1C, EMC7, VPS37D, VSIG4, STRC, TJP2, DMRTC2, MPIG6B, CAMKK2, GPR142, ETS1, PTPRM,
TAF1C, TEX13A, RPRD1B, SMG1, ENDOV, CDC42EP4, MAX, STK17B, NAV2, RCOR2, PGGT1B, CBLN1, SLC2A10, STK32B, KATNB1, ZMIZ1, DMRTB1, AIG1, ANKRD53, MEGF10, PMM2, SLC9A3, WNK2, THRAP3, DGKK,
ARHGAP31, ADAM11, RPH3A, NEUROD2, PRPF38B, KIF11, VGLL3, CALB2, CDK5RAP2, RO60, HIF3A, VPS36, TMEM216, CABLES1, VMAC, HCRTR2, GFM2, DPF3, FOXP3, AKT2, IRF5, PPM1D, CSRP3, TEP1, PRDM16,
RGS3, RAB21, CREB3L4, SETD2, ROR2, GOLGA7B, STK10, GSKIP, CNOT3, INPP5E, PAPPA2, FMOD, SEPTIN2, TFF1, MS4A13, DNASE2B, TOM1L1, PTPRR, PLEKHO2, ASIC1, AHR, PCDHGA8, RAB4A, SUSD6, KLHL3,
OR51B6, UCMA, UBN2, GATA5, CNKSR3, UBASH3B, ATXN7L1, ARHGAP26, POP4, ERRFI1, INSM2, AIFM3, IFTAP, C8orf76, NPAS3, PAPSS2, PITPNM1, SMARCD1, TIPE2, HERPUD2, RNF182, AFF1, TBCCD1, ZNF846, PLA2G4D,
APPL2, KCNT1, GATAD2A, DOT1L, STAG1, PTPRZ1, MMRN1, TMEM89, SMC1B, NUMBL, TBC1D22B, LOC100507656, SKI, IL16, TMEM120A, LGI4, TEX2, SLC16A11, TMEM243, GJA5, GATA4, PHF10, SIX2, CIZ1, ZC3H12B,
RTEL1, UBL7, GPC6, EFHB, EXPH5, FANCG, PAX1, CHRND, SDR9C7, PPP6R2, ARFRP1, SOX30, PDP2, HOPX, JMJD1C, AADACL4, TREML1, TAFA3, CTDSP1, SPRY3, DNM3, POU2AF2, SYNPO, SH3GL1, DNAJC12,
PRRG1, DRC5, FGD3, OPN3, CHN2, STRN3, CPSF7, SEPTIN3, HEG1, CIB4, AP1AR, ALS2, ADAMTS4, HBEGF, TXNDC15, NOTUM, SGCG, MCC, MPP3, ZDHHC14, OTOG, GID8, CEP126, ZP1, PLCH2,
PROK2, ARFGAP1, CDH22, SAP130, CALHM6, SRRT, PKP3, RALY, ZNF317, NEURL1, MTSS1, SPATA13, LCOR, ZBTB22, CEP76, SYNE2, PAXBP1, CA5B, GPR63, THEM4, FSD2, ATP4B, LHX1, KITLG, SLC35D4,
PLEKHG6, TEX261, RXYLT1, TTLL4, COA4, GNG13, TTPA, ZNF219, GLDC, TIE1, NFE2, NABP2, GPAM, NFKBIB, KIRREL3, MPEG1, CHD7, ASGR1, PCDHAC2, PTK6, GPR33, TIMP4, PDCL, ZNF292, HDAC8,
GTF2H4, MNAT1, APOL2, ABLIM1, SOX14, SPIN4, AGBL5, INPP4A, MYPOP, DVL3, CASR, PIGK, TP53I11, IFNGR2, NRG2, RAB43, FRS2, VRK2, SERPINB9, SSU72, RRP1B, TREH, PCDHGB6, PIK3R3, GRID2,
TMEM88, TMEM145, FAM107B, NOL10, XKR5, PCDHGA1, ZNF687, PCGF1, NOTCH1, GABPB2, SLC25A19, GRIN2C, NCOA2, PRSS33, PHACTR4, PLAG1, ROMO1, GDF10, FOXN4, ATP2A3, ITK, POU2F1, SAPCD2, SCNM1, TAF7L,
NEUROD1, POLR3K, USP49, RFX4, NUMA1, PSIP1, CDH18, SYNDIG1, TRIM29, CKAP4, DCK, ARAP1, COX6B2, SLC35D1, ZDHHC6, SNRNP40, RDH11, FAM117A, CYP2C8, PTPN9, PEX13, TRIL, DGKZ, PLPP6, PHF3,
KCNK4, PCP2, SLCO5A1, USPL1, PCSK6, TMEM41A, MLLT6, EDNRB, COL7A1, CALHM2, PLEKHD1, BATF2, HIPK2, ALKBH4, TTC28, CYTH3, BRD2, TMEM100, SLC1A6, CCL3L3, PER2, LIMD1, LRRTM3, SNED1, CBLL1,
SNRK, TMEM37, MUTYH, IL21R, PSD3, CISD3, ZWILCH, ZNF202, FAM167A, SOS2, QRFP, ISY1-RAB43, ARHGAP5, RBMX, PTCHD4, CCDC171, GAREM2, SLC36A3, IZUMO1R, MEF2D, CCR8, FUT1, ABL1, NAT8B, ILF2,
KIF3B, MDK, FAM107A, EHD2, PON3, SYVN1, OLR1, ACER1, ZC3H4, SPATC1, TRIR, ZNF445, RHOD, NTN3, MIF, FSTL4, MOCOS, CCDC116, CITED2, GLI1, HECTD4, ZNF648, WIPI1, ZRANB1, METRN,
FOSL1, PTAR1, DTX1, BTG1, TNFSF12, RAB20, HOMER3, P2RY13, TSPAN11, PREX2, SOWAHB, DUSP5, HTRA1, SON, CDH19, MYO15A, ZNF580, PNPLA3, ZNF583, PAN3, LGR6, GOLPH3, MRPL55, PCDHGA7, PTPN22,
SLC41A3, WASF2, STAC, KRT84, WNK4, SLC12A3, SOBP, CCDC137, CUL3, MAP7D1, SRL, C1orf162, PIGS, MEN1, KHSRP, ZCCHC8, DAO, UNC5B, TSPAN9, SLC4A4, DKK4, YIF1B, MIA3, MFSD11, PRUNE2,
ICMT, LHPP, KCNIP4, GOLGA1, LRCH4, SMC6, PSPC1, CASQ2, LCAT, ASRGL1, CREG1, FIZ1, SYNE1, VPS13B, STOM, CEP295NL, SACK1A, COX11, PACSIN3, LRIG1, ATXN7, OPRD1, TTLL5, SLC49A4, MED12,
HES3, GM2A, HSF1, BNIP5, RIMS3, CNTFR, DCAF4, NUP107, PTGIS, RAB5IF, ARHGEF26, TOLLIP, TSLIG3A, SMC3, STMN2, TRPC3, HPCAL1, GPR152, SLC10A7, CCNT2, TNS3, PREX1, PAQR6, MYBPC1, LDB1,
SH2B1, RPS6KA5, MMP24, PSD2, GRPEL2, NTN1, ATP13A4, WNT7A, C8A, HS3ST1, NFE2L3, PDE5A, CDC42EP1, PCBP4, DIPK2A, SLC20A2, IMPDH1, B3GALNT2, HOXD12, DUSP10, AVEN, SLC22A4, KANK2, GNAO1, MRPS25,
RNF19B, ANO9, ZNF775, CYP4F12, TMEM229A, KCNIP1, ASB2, THAP12, NTM, SLC38A5, SCGB1A1, LAX1, EBF1, GTF3C4, PAX6, LPAR2, TTLL3, KLF5, MEPE, SESTD1, SEC61A1, LFNG, FOXK2, PARP6, KIT,
FAAP100, SCN11A, CERK, C12orf42, UPK2, TM6SF1, ITPRIPL2, HTR1B, RFTN2, NUFIP2, CXXC5, FAM78B, ZNF473, SLC35E4, TMEM47, CADM3, TSPAN15, GMIP, RELN, OXGR1, FAR2, RAVER1, ZFAND4, RNF157, TMEM256,
ABRAXAS1, LDLRAD3, IRGM, NKAIN4, PUM2, DTNA, FXN, PTGIR, PRKG1, TKFC, ZNF316, FAM234A, FKBP8, TFPI2, TRAF3IP3, HOXC13, TMEM201, FOXP4, DAB1, TAS2R14, RNH1, MLEC, EPHA2, ZFP82, UBXN11,
NIPAL4, OR1N2, NMNAT1, CD200R1L, GSTM5, LGR5, ZIC1, PAN2, YPEL2, RAB5B, LUZP2, FAHD1, UBTD1, CORO2B, SH3GL2, C21orf91, BANF1, ARHGAP20, JPH4, DYNLT1, CD248, SSBP1, ZNF865, TXNL4B, PHF8,
ITGA3, PHC2, STYK1, GIPC2, USP10, CDC42BPA, HOXC5, TCF20, CDIN1, B3GNT5, STXBP5L, CCHCR1, MPV17L2, SERINC2, CATSPER1, PPP1R17, SPATA21, TRIM3, NR1I2, SMARCC2, ZFAND5, TMEM109, HCFC1R1, TXLNB, CXCL14,
PRAG1, MTCL1, TLE2, MAZ, SLC12A4, FAF2, ARK2N, KBTBD11, MAP2, KYAT1, KRT27, MYORG, LYAR, GOSR1, FEZF2, PSPN, SPHKAP, PSCA, SLCO4A1, URM1, ADPRHL1, SLC25A18, PRSS57, VAMP7, LAMTOR1,
PDHX, GRIK2, ZFP36L1, ZNF777, WNT6, CERCAM, OTUD7B, C6orf136, LINGO3, G6PD, LRRFIP1, CNR1, MAPKAPK3, ZHX3, WIZ, CD2, GRM4, BCAR1, SNRNP200, RAB3D, RPH3AL, HOXB8, KIF13A, RAD9A, C6orf141,
CD70, TUBGCP4, GTF2H2, NPEPL1, AP2A1, PC, DHX33, FGF1, NREP, AGFG2, CALU, ARHGEF37, MUC6, WDR76, EPN3, SSC5D, CTHRC1, RLIG1, GPR37L1, ATF5, SHISA2, XAB2, TSPAN31, ANKRD42, RMDN3,
UBTF, RAPGEFL1, SVIL, TCERG1, LMNB2, CFL1, TLE3, THEMIS, PI16, MEX3D, INTS11, TAS1R2, SLC6A6, TMEM225, RYK, ZNF521, ITGB1BP1, LXN, MYO1F, PAG1, TMEM151B, SAMD14, RNF224, CRKL, CADPS2,
ROBO4, XKR8, A2M, NXT2, RASA3, HK2, INIP, TMC7, DPP6, PCDHGB7, OR13J1, TBX3, LY86, APH1B, ACOT2, JUP, TFIP11, MFAP3L, PCDHGB2, NUP188, CFAP251, TMEM86A, CXCR3, HSD11B1, DAB2IP,
MSN, PCDHGB5, KRT24, LHX5, PLCZ1, RGS8, NRTN, BCL6, SMARCAD1, ZNF12, HHATL, PFKFB4, VWA5B1, GREM1, LATS2, ZC3H12A, KLHL30, TRIM25, SDC3, ADORA2B, KNDC1, DEF6, MOB4, POU4F2, TNFRSF1A,
RAMP2, NDP, DAZ2, SCYL2, CILK1, HNRNPLL, PXK, ZMAT2, EPB41L1, KCNJ9, HTRA3, ZNF526, CXCR1, HOXD3, LAPTM4B, C20orf173, EXOC6B, FAM131B, ST6GALNAC4, BRMS1, TMT1B, PDE9A, XCR1, MS4A1, CCPG1,
XRCC1, TMBIM4, THOC7, C1orf21, UBE2L3, DCUN1D5, RASSF3, SKAP1, IL25, VPS9D1, KRT40, FGF6, LPCAT3, HIPK1, ATP13A3, OS9, ACIN1, ATP6V0D2, INCENP, SUZ12, SH2D4B, GPR180, SIRPA, CNTN6, LSM11,
PALS2, GDF2, FNIP2, POMC, ADGRF2P, SLC6A1, ARHGAP21, LY6G6C, DCAF6, LRP8, DBP, BTBD3, DEGS1, PHYHIP, DOCK9, IER3, RAF1, UBR7, TUT4, BMP5, SMAGP, MEX3A, SUN1, LPO, ART1,
KCNA6, SLC25A46, SLC7A10, SLC1A3, TKT, DIRAS2, CDKN1B, CAMTA2, DEF8, MON1B, GDF11, PCDHGA9, YTHDC1, FAM174C, SH3TC2, JAGN1, PRSS38, SNAPC4, ECHDC1, CNDP2, DELE1, KCTD2, LMX1B, ZNF593, FGF7,
C9orf78, PTPRC, CHMP6, WDR36, CHST4, TRAPPC6A, UBXN2B, EN2, VARS2, CNBP, CRHR1, GJD4, CALN1, YBX2, ARAP2, ARV1, TIMM17B, AGAP3, AP1S3, CASP9, RUNX1T1, PSMB2, NWD1, ASTN2, SCNN1A,
P3H1, CCDC169, HNRNPM, SFXN5, NALCN, SLC12A9, NME8, UTS2R, ZC3H18, DUSP29, USP36, ABTB1, ABCG1, NEK2, SAXO2, TMTC1, PHKG1, LRRC52, FKRP, MRPL17, SOST, PCCB, UPK1A, MALSU1, LMNB1,
CCDC28B, C15orf61, PCDHB14, HIPK4, MORC4, GPD1, COTL1, TEAD1, ACTBL2, BFAR, PPARD, TRIP13, PPP1R14B, INSIG2, AAAS, ZFPM2, EXOC7, HSPA14, ZMAT3, FOXK1, MYO9B, KCNN3, CDK6, MLPH, MRTFB,
PDCD1, KDM5C, CTBP2, SBDS, COL5A1, DNALI1, ITGA6, GRIA4, SLC28A1, KLHL31, EVA1C, MAPKAPK2, GALE, MRPL53, DARS2, EXOC3L2, TST, ANTXRL, SELENOS, NPR1, RADIL, MYCL, NOL11, KIF16B, KCTD18,
CACFD1, GTF2E2, MERTK, TCF4, ANAPC11, LKAAEAR1, MCM5, PIP5K1B, FOXF2, CABP5, HORMAD2, KBTBD2, TMEM204, CA7, CYP27A1, PLTP, HERC3, GJB5, PHTF2, DRP2, C1orf198, VIM, ACAP3, WBP4, GRXCR2,
PAX3, CLN6, ZHX2, DHRS7B, MTG2, CNTF, TPRKB, SHISA6, CEP20, GNAQ, L3MBTL3, MRPL9, ST8SIA6, HCN4, PLA2G4E, C18orf32, SCRN1, SLC25A40, TMEM69, KCNK13, KCNQ1, POLR2J, SLC39A8, PHLDB1, FGF8,
PARP1, TESC, MSI1, IL13, PLA2G7, IRX6, SH3RF2, KRT80, FOXN2, LMX1A, SUMO2, C14orf39, BRPF1, HYLS1, RPS6KB2, FAM181B, DRG2, PLXNB2, TAF12, UNC5C, SLC25A53, SLC35D2, PIERCE1, ORAI3, IL24,
HIC1, PCDHB15, FNBP1, RCAN3, FADD, CNPPD1, SP2, PRM3, ZCCHC24, PTPRA, MCPH1, CLDN5, TIAM1, UCN3, CACNA1S, CCL13, RHOJ, MYH14, FDXR, RPSA, MCAM, UEVLD, SRPK3, CLDN18, TMEM59L,
SIGLEC9, CDH26, THSD7A, ARRB1, ANKLE2, MYO10, SLC67A2, UBE2D2, VPS26B, CTSG, PTPN2, SUV39H2, DPY19L3, GUCA1B, HTR5A, INTS6L, SPSB1, YIPF3, RORA, STK36, LRWD1, PTGER4, SAMD7, ZC3H10, ANKDD1B,
SIRAL2, PES1, ZBTB7B, REN, SLC9B2, ADCY1, ARHGEF19, RNF185, PCDHGB1, ETV3, TRDMT1, CEBPE, DHRS4, PP2D1, BYSL, C2CD4A, APAF1, ATP1B2, UBE2G1, FAM110D, NFIB, GORASP2, URB2, PCDHGA4, OR6F1,
SCNN1B, CCDC9, CNPY1, TMPRSS11E, ABCD3, RAB5C, COL4A5, HMX2, SAMD4B, ZMPSTE24, STRIP2, DNAJC3, POLR2A, TNNI2, SPOP, THNSL2, TBC1D7, CIC, STK35, H2BC10, AWAT1, INPP1, PCDHGA3, PPT2, KRT35,
SYTL3, GDF7, DIPK1B, EFEMP2, ATP2B3, MAMSTR, HIF1AN, COL27A1, MRC2, KMT2C, ABCA8, ZNF346, MRGPRF, CD6, JARID2, BARHL2, KRT4, OR1M1, HEY2, HBP1, TRIO, IPO5, SPTY2D1, CLCN1, LRRC39,
BMS1, HACD1, DOCK5, CHST10, LAT, PLEKHG3, THAP2, CD7, RIPOR2, TMEM42, PIK3IP1, PHF5A, ZCCHC3, KDM7A, CXCR5, SERTAD3, PIWIL4, ZFP90, WARS1, HK3, RAD17, SHPK, USP31, NCOR1, MNT,
PRKD2, BSX, CIMIP2B, HIF1A, ABHD3, NEB, RNASEH1, TDP1, CHML, KCNU1, PNPLA1, MC3R, CYTL1, FZD1, GRM1, AMBP, MMP8, KYNU, ZBTB42, TCP11L2, MZB1, IKZF2, BLK, SOAT1, SRSF7,
SPAM1, AQP11, OTUD4, ARHGEF17, EEPD1, TOMM40L, PDE12, FNDC10, ADAMTS7, TXLNA, CLDN17, B3GNT2, PLS1, ZBTB44, ECH1, ADISSP, RAB10, C1QTNF12, SFRP5, SLC18A1, HHIPL1, DDX19A, CDT1, ANKRD40, BMAL1,
PCDHGA11, WHRN, DNAJC16, ZER1, MPV17, TLL1, CRIPT, DKK1, GGN, AQP4, SIL1, C1orf116, JSRP1, GPRC5A, GCM1, OAS3, CNEP1R1, PPP2R2C, NEK1, PXN, ITPRIP, SPATA32, TREM1, C10orf71, PDZRN4,
CAND2, RASA4, BEAN1, DLL4, INPP5A, ROBO3, MDFI, PRR9, NR1D1, DMC1, ELOVL2, DHRS3, SPMIP8, TSPAN4, SLC12A7, KRT76, COPB2, CCDC88A, RASGRP4

Gene list: Crus 2, granular layer
